Organism: Homo sapiens
Source: Gene Ontology annotations
Aspect: biological process
Evidence codes: IDA direct assay

Genes annotated directly (2):
- TGFB2 (transforming growth factor beta 2): involved in, IDA PMID:15955085
- GAL (galanin and GMAP prepropeptide): involved in, IDA PMID:22329353

GO term: positive regulation of timing of catagen
Any process that activates or increases the frequency, rate or extent of timing of catagen, the regression phase of the hair cycle.
Identifier: GO:0051795
Parent terms: is a positive regulation of hair follicle maturation; is a regulation of timing of catagen
Regulates: positively regulates catagen
